Organism: Homo sapiens
Source: Harmonizome dataset GO Molecular Function Annotations
Set type: molecular function
Association: gene-molecular function associations from curated gene annotations
Measurement: association by literature curation

Genes (20):
UBE2R2, UBE2E2, UBE2QL1, UBE2J2, UBE2I, UBE2G1, CDC34, UBE2D4, UBE2T, UBE2D3, UBE2C, UBE2D1, UBE2O, UBE2G2, UBE2L3, UBE2A, UBE2D2, UBE2E1, UBE2S, UBE2J1

Set: ubiquitin-like protein conjugating enzyme activity
Link: http://amigo.geneontology.org/amigo/term/GO:0061650
